Elevated expression in Reproductive supporting cells (cell type group) (part 1 of 2)
Homo sapiens, Human Protein Atlas

Genes (797):
- RPRML: (group enriched, 60.1 nCPM)
- CRYBA4: (cell type enhanced, 13.9 nCPM)
- EMILIN3: (cell type enhanced, 48.9 nCPM)
- BRS3: (cell type enriched, 134.3 nCPM)
- CLU: (cell type enhanced, 6408.2 nCPM)
- SRY: (group enriched, 10.9 nCPM)
- CACNB4: (cell type enhanced, 867.9 nCPM)
- C17orf100: (cell type enhanced, 22.5 nCPM)
- DEFB131B: (cell type enhanced, 39.7 nCPM)
- CA11: (cell type enhanced, 69.8 nCPM)
- NSDHL: (cell type enhanced, 144.0 nCPM)
- SLC9C2: (group enriched, 121.1 nCPM)
- OGDHL: (cell type enhanced, 147.0 nCPM)
- MATN1 (matrilin 1): (cell type enhanced, 67.4 nCPM)
- CYP26C1: (cell type enhanced, 4.1 nCPM)
- MAP3K21: (cell type enhanced, 243.4 nCPM)
- NR0B1: (cell type enhanced, 47.5 nCPM)
- HSD17B7: (cell type enhanced, 246.7 nCPM)
- CPAMD8 (C3 and PZP like alpha-2-macroglobulin domain containing 8): (cell type enhanced, 119.8 nCPM)
- FAM90A1: (cell type enhanced, 6.5 nCPM)
- CHST2 (carbohydrate sulfotransferase 2): (cell type enhanced, 59.2 nCPM)
- FICD: (cell type enhanced, 56.8 nCPM)
- ZNF385C: (cell type enhanced, 55.1 nCPM)
- ENSG00000273291: (cell type enhanced, 15.4 nCPM)
- ZNF695: (cell type enhanced, 2.0 nCPM)
- PATE4: (cell type enriched, 286.2 nCPM)
- SPRR2F: (group enriched, 1441.1 nCPM)
- ZNF518A: (cell type enhanced, 684.9 nCPM)
- GUCY1A2: (cell type enhanced, 257.9 nCPM)
- RASD2: (cell type enhanced, 20.7 nCPM)
- TVP23A: (cell type enhanced, 154.1 nCPM)
- PRKD1: (cell type enhanced, 1511.7 nCPM)
- DEFB128: (cell type enriched, 468.8 nCPM)
- ADAM7: (cell type enriched, 3360.0 nCPM)
- ELOVL2: (group enriched, 90.2 nCPM)
- ATF7-NPFF: (group enriched, 3.6 nCPM)
- MTFP1: (cell type enhanced, 50.1 nCPM)
- SH3TC2: (cell type enhanced, 156.6 nCPM)
- BDNF: (cell type enhanced, 56.1 nCPM)
- RBP1: (cell type enhanced, 1609.8 nCPM)
- TBC1D3: (cell type enriched, 6.1 nCPM)
- HOXD8: (cell type enhanced, 143.1 nCPM)
- ILDR2: (cell type enhanced, 186.8 nCPM)
- DEFB112: (cell type enriched, 107.3 nCPM)
- PCP4: (cell type enhanced, 610.5 nCPM)
- SRD5A2: (cell type enhanced, 47.3 nCPM)
- HEYL: (cell type enhanced, 77.0 nCPM)
- KCNH3: (cell type enhanced, 51.0 nCPM)
- NCOA2: (cell type enhanced, 1563.8 nCPM)
- SCN9A: (cell type enhanced, 810.0 nCPM)
- CHODL: (cell type enhanced, 278.0 nCPM)
- CLCN4: (cell type enhanced, 124.7 nCPM)
- NXPE2: (cell type enhanced, 44.3 nCPM)
- LPAR3: (cell type enhanced, 122.0 nCPM)
- MEI4: (cell type enhanced, 85.0 nCPM)
- PREB: (cell type enhanced, 126.6 nCPM)
- ARL15: (cell type enhanced, 2305.2 nCPM)
- UTY: (cell type enhanced, 663.6 nCPM)
- ANKRD36C: (cell type enhanced, 1194.0 nCPM)
- SNRPN: (cell type enhanced, 605.5 nCPM)
- FSBP (fibrinogen silencer binding protein): (cell type enhanced, 3.4 nCPM)
- OR2C3: (cell type enhanced, 3.6 nCPM)
- MTA1: (cell type enhanced, 369.8 nCPM)
- PATE3 (prostate and testis expressed 3): (cell type enriched, 84.5 nCPM)
- DNLZ: (cell type enhanced, 11.8 nCPM)
- ENSG00000283201: (cell type enhanced, 22.5 nCPM)
- SDF2L1: (cell type enhanced, 1250.2 nCPM)
- OR11H4: (cell type enhanced, 1.1 nCPM)
- TUSC1: (cell type enhanced, 112.3 nCPM)
- FAM9B (family with sequence similarity 9 member B): (cell type enhanced, 58.9 nCPM)
- RHOXF1: (cell type enhanced, 69.7 nCPM)
- SPEGNB: (cell type enhanced, 5.1 nCPM)
- MRPL53: (cell type enhanced, 29.7 nCPM)
- MAPK12: (cell type enhanced, 33.5 nCPM)
- ERBB4: (cell type enhanced, 5848.0 nCPM)
- TMSB15A: (cell type enhanced, 24.3 nCPM)
- EMX2: (cell type enhanced, 459.0 nCPM)
- NYAP1: (cell type enhanced, 32.6 nCPM)
- ATP6V1C2: (cell type enhanced, 251.1 nCPM)
- PKD1L3: (group enriched, 63.7 nCPM)
- SYNJ2BP: (cell type enhanced, 2.0 nCPM)
- TMEM51 (transmembrane protein 51): (cell type enhanced, 316.4 nCPM)
- BEX1 (brain expressed X-linked 1): (cell type enhanced, 733.1 nCPM)
- CLCN2: (cell type enhanced, 34.2 nCPM)
- GRB14: (cell type enhanced, 253.5 nCPM)
- NKX2-8: (cell type enhanced, 10.8 nCPM)
- CADM1 (cell adhesion molecule 1): (cell type enhanced, 2066.8 nCPM)
- BSPH1: (cell type enriched, 272.6 nCPM)
- ENSG00000290318: (cell type enhanced, 6.1 nCPM)
- NMNAT2: (cell type enhanced, 251.7 nCPM)
- PGAP2: (cell type enhanced, 289.8 nCPM)
- DEFB131A: (cell type enriched, 385.1 nCPM)
- FAM131C: (cell type enhanced, 30.6 nCPM)
- C9orf78: (cell type enhanced, 338.9 nCPM)
- NCAM2: (cell type enhanced, 1315.1 nCPM)
- AKR1C8: (group enriched, 30.5 nCPM)
- ZBTB7C: (cell type enhanced, 552.3 nCPM)
- RNF111: (cell type enhanced, 821.8 nCPM)
- UBXN8: (cell type enhanced, 364.9 nCPM)
- SYT12: (cell type enhanced, 51.5 nCPM)
- CFHR1: (group enriched, 50.3 nCPM)
- EPPIN: (cell type enriched, 65.8 nCPM)
- NELFA: (cell type enhanced, 204.2 nCPM)
- HMGCS1 (3-hydroxy-3-methylglutaryl-CoA synthase 1): (cell type enhanced, 1140.0 nCPM)
- FATE1: (group enriched, 311.6 nCPM)
- SLF2: (cell type enhanced, 374.4 nCPM)
- LRGUK: (cell type enhanced, 154.8 nCPM)
- IDI1: (cell type enhanced, 1187.8 nCPM)
- KAT2A (lysine acetyltransferase 2A): (cell type enhanced, 115.2 nCPM)
- EPDR1 (ependymin related 1): (cell type enhanced, 106.1 nCPM)
- SPAG11B: (cell type enriched, 7109.2 nCPM)
- WNT6: (cell type enhanced, 190.6 nCPM)
- GLB1L3 (galactosidase beta 1 like 3): (cell type enhanced, 13.7 nCPM)
- CLDN11 (claudin 11): (cell type enhanced, 1.4 nCPM)
- IGDCC4: (cell type enhanced, 104.9 nCPM)
- ANO3: (cell type enhanced, 202.3 nCPM)
- AMHR2: (cell type enhanced, 142.7 nCPM)
- CENPVL3 (centromere protein V like 3): (cell type enhanced, 9.5 nCPM)
- VIPAS39: (cell type enhanced, 76.0 nCPM)
- BCL2L2-PABPN1: (cell type enhanced, 75.0 nCPM)
- MYRFL: (cell type enhanced, 112.3 nCPM)
- PPP1R1A: (group enriched, 74.6 nCPM)
- LCN6: (cell type enriched, 4552.3 nCPM)
- PRND: (cell type enriched, 99.8 nCPM)
- OR6A2: (cell type enhanced, 6.2 nCPM)
- PRXL2A: (cell type enhanced, 639.9 nCPM)
- FSHR: (cell type enriched, 470.2 nCPM)
- EDDM13 (epididymal protein 13): (cell type enriched, 1798.7 nCPM)
- HSD11B1L: (cell type enhanced, 14.3 nCPM)
- ADRA2B (adrenoceptor alpha 2B): (cell type enhanced, 9.0 nCPM)
- SPX: (cell type enhanced, 147.0 nCPM)
- ATP6V0A4: (cell type enhanced, 277.6 nCPM)
- CRISP1: (cell type enriched, 940.7 nCPM)
- CES5A: (cell type enriched, 30.2 nCPM)
- HLTF: (cell type enhanced, 329.4 nCPM)
- CCSER1: (cell type enhanced, 4099.4 nCPM)
- CLEC12B: (group enriched, 77.5 nCPM)
- AGTRAP: (cell type enhanced, 241.9 nCPM)
- ME1: (cell type enhanced, 535.9 nCPM)
- POLR2J3: (cell type enhanced, 1.6 nCPM)
- SEPTIN6 (septin 6): (cell type enhanced, 476.5 nCPM)
- WFDC9: (cell type enriched, 1412.4 nCPM)
- TRPC5OS: (cell type enriched, 127.3 nCPM)
- ASB9: (cell type enhanced, 41.3 nCPM)
- MSGN1: (cell type enhanced, 1.1 nCPM)
- AMH: (cell type enriched, 799.6 nCPM)
- ANO1: (cell type enhanced, 229.9 nCPM)
- VPREB3: (group enriched, 86.8 nCPM)
- DNAJB11: (cell type enhanced, 191.2 nCPM)
- GPC5: (cell type enhanced, 3976.8 nCPM)
- DEFB110: (cell type enriched, 495.4 nCPM)
- TANC2: (cell type enhanced, 1433.0 nCPM)
- SMC6: (cell type enhanced, 530.0 nCPM)
- ZKSCAN8P1: (cell type enhanced, 8.2 nCPM)
- PLEKHG1: (cell type enhanced, 508.3 nCPM)
- ABCB5: (group enriched, 244.0 nCPM)
- TRIM50: (group enriched, 44.6 nCPM)
- DEFB106A: (cell type enriched, 6.5 nCPM)
- RPS4Y1: (cell type enhanced, 1040.3 nCPM)
- FOXI2: (cell type enhanced, 20.4 nCPM)
- PFKFB4: (cell type enhanced, 177.7 nCPM)
- RDH12: (cell type enhanced, 78.9 nCPM)
- EDRF1: (cell type enhanced, 175.0 nCPM)
- ANO4: (cell type enhanced, 226.6 nCPM)
- GPX5: (group enriched, 10.3 nCPM)
- ARMCX3: (cell type enhanced, 328.3 nCPM)
- OR9Q1 (olfactory receptor family 9 subfamily Q member 1): (cell type enhanced, 16.3 nCPM)
- COMMD3-BMI1: (cell type enhanced, 2.0 nCPM)
- OIT3: (cell type enhanced, 14.3 nCPM)
- MMP21: (cell type enhanced, 33.4 nCPM)
- FOXL2: (group enriched, 142.7 nCPM)
- CYP39A1: (cell type enhanced, 92.7 nCPM)
- MELK: (cell type enhanced, 117.6 nCPM)
- WFDC13: (cell type enriched, 116.9 nCPM)
- NDUFA13: (cell type enhanced, 631.3 nCPM)
- CST9: (cell type enhanced, 3.7 nCPM)
- MANSC4 (MANSC domain containing 4): (cell type enhanced, 31.3 nCPM)
- CAMKK1: (cell type enhanced, 91.0 nCPM)
- CSMD1: (group enriched, 2669.3 nCPM)
- SPHKAP: (group enriched, 130.6 nCPM)
- RNASEK-C17orf49: (cell type enhanced, 14.3 nCPM)
- EPHA4: (cell type enhanced, 555.7 nCPM)
- ANKRD36B: (cell type enhanced, 198.2 nCPM)
- NUCB2: (cell type enhanced, 1534.1 nCPM)
- NR6A1: (cell type enhanced, 924.6 nCPM)
- WT1: (cell type enhanced, 349.8 nCPM)
- CCDC184: (cell type enhanced, 41.4 nCPM)
- ACSM3: (group enriched, 1620.4 nCPM)
- FADS6: (cell type enhanced, 36.2 nCPM)
- DHCR7: (cell type enhanced, 178.3 nCPM)
- CXCL10 (C-X-C motif chemokine ligand 10): (cell type enhanced, 89.8 nCPM)
- GRXCR1 (glutaredoxin and cysteine rich domain containing 1): (group enriched, 29.2 nCPM)
- TFAP2B: (cell type enhanced, 147.4 nCPM)
- SHISA2: (cell type enhanced, 34.7 nCPM)
- SMIM11: (cell type enhanced, 2.0 nCPM)
- TOX2: (cell type enhanced, 175.9 nCPM)
- HOXD3: (cell type enhanced, 214.3 nCPM)
- TAF3: (cell type enhanced, 430.4 nCPM)
- SPDYE17: (cell type enhanced, 22.4 nCPM)
- UCN: (cell type enhanced, 9.0 nCPM)
- TMEM121: (cell type enhanced, 24.0 nCPM)
- AP1S2 (adaptor related protein complex 1 subunit sigma 2): (cell type enriched, 1800.7 nCPM)
- BTNL8: (group enriched, 160.3 nCPM)
- TRERF1: (cell type enhanced, 540.1 nCPM)
- C16orf89: (cell type enhanced, 203.2 nCPM)
- ARSH: (cell type enhanced, 4.5 nCPM)
- ANGEL1: (cell type enhanced, 90.2 nCPM)
- NUTM2F: (cell type enhanced, 2.0 nCPM)
- ENSG00000259784: (cell type enhanced, 8.2 nCPM)
- GATM: (group enriched, 630.1 nCPM)
- DEFB121: (cell type enriched, 2744.6 nCPM)
- BLVRA: (cell type enhanced, 620.7 nCPM)
- BRD2: (cell type enhanced, 268.5 nCPM)
- SEC11C: (cell type enhanced, 989.1 nCPM)
- OOSP3: (cell type enhanced, 8.4 nCPM)
- SV2C: (group enriched, 233.6 nCPM)
- DMRT1: (group enriched, 213.2 nCPM)
- CLNK: (cell type enhanced, 485.8 nCPM)
- EDDM3A: (cell type enriched, 713.8 nCPM)
- AVPR1A: (cell type enhanced, 71.4 nCPM)
- DEFB113 (defensin beta 113): (cell type enriched, 20.6 nCPM)
- H2BC21: (cell type enhanced, 243.7 nCPM)
- RBM41: (cell type enhanced, 342.9 nCPM)
- DEFB126: (cell type enriched, 820.8 nCPM)
- SEMA6C: (cell type enhanced, 74.5 nCPM)
- SARDH: (group enriched, 116.6 nCPM)
- ZNF185: (cell type enhanced, 279.2 nCPM)
- RAB40AL: (cell type enriched, 2.8 nCPM)
- DEFB104A: (cell type enriched, 1.8 nCPM)
- SCGB2A1: (group enriched, 2331.5 nCPM)
- EGR4: (cell type enhanced, 58.4 nCPM)
- TNNI3: (group enriched, 866.1 nCPM)
- TBC1D8B: (cell type enhanced, 128.3 nCPM)
- AMIGO3: (cell type enhanced, 1.2 nCPM)
- GABRA6: (group enriched, 23.7 nCPM)
- SLC30A3: (cell type enhanced, 333.7 nCPM)
- RIPPLY3: (cell type enhanced, 5.1 nCPM)
- TMEM229A: (cell type enhanced, 8.2 nCPM)
- OGFOD2: (cell type enhanced, 18.0 nCPM)
- PHF24 (PHD finger protein 24): (cell type enhanced, 50.5 nCPM)
- FAM236D: (cell type enriched, 6.5 nCPM)
- DEFB107A: (cell type enriched, 3.6 nCPM)
- TBX22: (group enriched, 8.2 nCPM)
- STAP1: (cell type enhanced, 616.5 nCPM)
- PATE1: (cell type enriched, 1634.9 nCPM)
- MAGEB4 (MAGE family member B4): (cell type enriched, 3.0 nCPM)
- RCN1: (cell type enriched, 1324.9 nCPM)
- PLA2G2C: (cell type enhanced, 70.5 nCPM)
- HES1: (cell type enhanced, 1612.3 nCPM)
- TUBB2B: (cell type enhanced, 380.9 nCPM)
- ZNF419: (cell type enhanced, 1.7 nCPM)
- MYO7A: (cell type enhanced, 131.3 nCPM)
- DMRT2 (doublesex and mab-3 related transcription factor 2): (group enriched, 265.4 nCPM)
- NANOGP8: (group enriched, 3.4 nCPM)
- SLC27A6: (cell type enhanced, 156.6 nCPM)
- FST: (cell type enhanced, 76.2 nCPM)
- FAM110B: (cell type enhanced, 393.2 nCPM)
- NYNRIN: (cell type enhanced, 62.2 nCPM)
- RBBP7: (cell type enhanced, 457.5 nCPM)
- RTP4: (cell type enhanced, 36.7 nCPM)
- BBX: (cell type enhanced, 1932.1 nCPM)
- LIPI: (cell type enriched, 497.2 nCPM)
- SRPK2: (group enriched, 1647.0 nCPM)
- KRT86: (cell type enhanced, 87.8 nCPM)
- KLHL7: (cell type enhanced, 322.5 nCPM)
- TBCCD1: (cell type enhanced, 60.8 nCPM)
- TEDDM1: (cell type enriched, 822.3 nCPM)
- CARMIL1: (cell type enhanced, 1755.7 nCPM)
- RUFY3: (cell type enhanced, 922.5 nCPM)
- AMOT: (cell type enhanced, 323.7 nCPM)
- PXYLP1: (cell type enhanced, 275.5 nCPM)
- ASIP: (cell type enhanced, 86.1 nCPM)
- MVD: (cell type enhanced, 349.7 nCPM)
- COL9A2: (cell type enhanced, 167.4 nCPM)
- FOXR2: (group enriched, 5.9 nCPM)
- EXOC6: (cell type enhanced, 630.7 nCPM)
- MTCP1: (cell type enriched, 769.8 nCPM)
- RDH5: (cell type enhanced, 10.1 nCPM)
- BSCL2: (cell type enhanced, 4.3 nCPM)
- CD320: (cell type enhanced, 582.4 nCPM)
- MMD2: (group enriched, 442.5 nCPM)
- CNNM1: (cell type enhanced, 160.2 nCPM)
- DNMT3B: (cell type enhanced, 61.9 nCPM)
- OR7C1: (cell type enhanced, 21.0 nCPM)
- TMEM135: (cell type enhanced, 561.3 nCPM)
- SCX: (cell type enhanced, 217.8 nCPM)
- ZSCAN1: (cell type enhanced, 114.9 nCPM)
- BEX4: (cell type enhanced, 618.3 nCPM)
- SPINK14: (cell type enhanced, 1.8 nCPM)
- CNTNAP5: (group enriched, 694.0 nCPM)
- EIF4EBP3: (cell type enhanced, 36.7 nCPM)
- KEL: (group enriched, 22.8 nCPM)
- ENTHD1: (cell type enhanced, 52.9 nCPM)
- FAHD2B: (group enriched, 117.6 nCPM)
- KCTD14: (cell type enhanced, 25.5 nCPM)
- SCRG1: (cell type enhanced, 109.2 nCPM)
- MYL10: (group enriched, 11.2 nCPM)
- BEX3: (cell type enhanced, 2036.4 nCPM)
- LCN9: (cell type enriched, 24.1 nCPM)
- GATA4: (cell type enhanced, 30.0 nCPM)
- CRIP1: (cell type enhanced, 1639.6 nCPM)
- MOV10: (cell type enhanced, 144.1 nCPM)
- SPDYE18: (cell type enhanced, 110.9 nCPM)
- KRTAP5-8: (cell type enriched, 12.2 nCPM)
- FAM236C: (cell type enriched, 9.8 nCPM)
- MARK4: (cell type enhanced, 327.7 nCPM)
- SMIM20: (cell type enhanced, 221.2 nCPM)
- SNURF: (cell type enriched, 31.4 nCPM)
- HSP90B1: (cell type enhanced, 4063.4 nCPM)
- IGSF9B: (cell type enhanced, 148.4 nCPM)
- GPR55: (group enriched, 56.0 nCPM)
- FAM133A: (cell type enriched, 385.6 nCPM)
- NPC2: (cell type enriched, 47512.0 nCPM)
- DEFB135: (cell type enriched, 22.3 nCPM)
- CLCNKB: (group enriched, 338.9 nCPM)
- JCAD: (cell type enhanced, 213.8 nCPM)
- FDPS: (cell type enhanced, 806.1 nCPM)
- EGR2: (cell type enhanced, 453.6 nCPM)
- FCGR1A: (cell type enhanced, 55.3 nCPM)
- CDKL4: (cell type enhanced, 55.1 nCPM)
- TCEAL6: (cell type enhanced, 43.3 nCPM)
- SPINK2: (cell type enriched, 27209.1 nCPM)
- DEFB118: (cell type enriched, 3732.3 nCPM)
- MAMSTR: (cell type enhanced, 57.6 nCPM)
- OR1R1 (olfactory receptor family 1 subfamily R member 1): (group enriched, 3.9 nCPM)
- MTCL2: (cell type enhanced, 184.4 nCPM)
- PNPLA5: (cell type enhanced, 11.4 nCPM)
- KLHL4: (cell type enhanced, 405.5 nCPM)
- ABCA8 (ATP binding cassette subfamily A member 8): (cell type enhanced, 618.7 nCPM)
- NMUR2: (group enriched, 17.4 nCPM)
- GREB1: (group enriched, 283.8 nCPM)
- MTCH1: (cell type enhanced, 800.1 nCPM)
- CDO1: (group enriched, 228.0 nCPM)
- AGRP: (cell type enriched, 189.6 nCPM)
- RPS6KC1: (cell type enhanced, 628.4 nCPM)
- PNMA3: (group enriched, 104.6 nCPM)
- WDR45 (WD repeat domain 45): (cell type enriched, 364.4 nCPM)
- KIAA1958: (cell type enhanced, 704.0 nCPM)
- NHS: (cell type enhanced, 743.1 nCPM)
- DUXA: (cell type enhanced, 1.1 nCPM)
- DAND5: (cell type enhanced, 21.1 nCPM)
- ATP6V1G3: (cell type enhanced, 293.9 nCPM)
- HMGN5: (cell type enhanced, 409.5 nCPM)
- ANKS1A (ankyrin repeat and sterile alpha motif domain containing 1A): (cell type enhanced, 841.0 nCPM)
- PNP (purine nucleoside phosphorylase): (cell type enhanced, 504.7 nCPM)
- TMEM181: (cell type enhanced, 389.6 nCPM)
- HOXB9: (cell type enhanced, 11.7 nCPM)
- SPDYE9: (cell type enhanced, 2.0 nCPM)
- CITED1: (cell type enriched, 1935.6 nCPM)
- EPHB1: (cell type enhanced, 209.6 nCPM)
- SLC25A45: (cell type enhanced, 112.7 nCPM)
- ZNF711: (cell type enriched, 451.8 nCPM)
- ZNF165: (cell type enhanced, 661.9 nCPM)
- RPRD1A: (cell type enhanced, 434.4 nCPM)
- MIS12: (group enriched, 254.2 nCPM)
- RHBG (Rh family B glycoprotein): (cell type enhanced, 53.1 nCPM)
- ZNF492: (cell type enhanced, 9.7 nCPM)
- ZNF189: (cell type enhanced, 158.3 nCPM)
- PEMT: (cell type enhanced, 958.2 nCPM)
- NECTIN3: (cell type enhanced, 317.0 nCPM)
- CCDC175: (cell type enhanced, 76.2 nCPM)
- ZNF468: (cell type enhanced, 2.0 nCPM)
- ARMCX2: (cell type enhanced, 144.6 nCPM)
- ANGPTL6: (cell type enhanced, 15.4 nCPM)
- TMEM130: (group enriched, 62.6 nCPM)
- GALNT18: (cell type enhanced, 408.3 nCPM)
- CLEC18B: (group enriched, 25.9 nCPM)
- RNASE11: (group enriched, 18.8 nCPM)
- CTNNA2: (cell type enhanced, 1950.8 nCPM)
- SSTR3: (group enriched, 6.5 nCPM)
- CDH2: (cell type enhanced, 734.0 nCPM)
- SLC5A6: (cell type enhanced, 104.5 nCPM)
- PRR15: (cell type enhanced, 115.2 nCPM)
- SLC2A14: (cell type enhanced, 61.6 nCPM)
- INHA: (cell type enhanced, 248.2 nCPM)
- CCDC68: (cell type enhanced, 163.0 nCPM)
- NDP: (group enriched, 89.2 nCPM)
- TBC1D3D: (group enriched, 2.0 nCPM)
- RCN2: (cell type enhanced, 821.8 nCPM)
- HYAL4: (cell type enhanced, 42.9 nCPM)
- CD300LG: (cell type enhanced, 17.8 nCPM)
- KAT8: (cell type enhanced, 208.5 nCPM)
- RNF186: (cell type enhanced, 331.2 nCPM)
- KCTD13: (group enriched, 133.9 nCPM)
- SLC27A3: (cell type enriched, 146.8 nCPM)
- MAMLD1: (cell type enhanced, 370.7 nCPM)
- CPNE5: (cell type enhanced, 215.3 nCPM)
- CCNI2: (cell type enhanced, 44.9 nCPM)
- DLGAP1 (DLG associated protein 1): (cell type enhanced, 2068.6 nCPM)
- ENSG00000269026: (cell type enhanced, 52.0 nCPM)
- CYP1A1: (cell type enhanced, 51.0 nCPM)
- ARMCX5-GPRASP2: (cell type enhanced, 4.9 nCPM)
- TMEM26: (cell type enhanced, 63.0 nCPM)
- ATP6V1B1: (group enriched, 167.4 nCPM)
- NINL: (cell type enhanced, 191.1 nCPM)
- KLHL8: (cell type enhanced, 323.2 nCPM)
- PACRG: (cell type enhanced, 1202.3 nCPM)
- EGFL7: (cell type enhanced, 237.0 nCPM)
- ELK1: (cell type enhanced, 145.2 nCPM)
- TCEAL8: (cell type enhanced, 359.5 nCPM)
- DCAF12L2: (group enriched, 53.4 nCPM)
- EML5: (cell type enhanced, 540.9 nCPM)
- SMIM24: (group enriched, 2513.0 nCPM)
- MANF: (cell type enhanced, 834.3 nCPM)
- NOSTRIN: (cell type enhanced, 144.4 nCPM)
- MESD: (cell type enhanced, 383.9 nCPM)
- IL20: (group enriched, 21.9 nCPM)
